PD231492
Homo sapiens, Probes & Drugs

Targets (9):
- PHKA2 (phosphorylase kinase regulatory subunit alpha 2): biochemical pActivity 4.8
- SMN1 (survival of motor neuron 1, telomeric): biochemical pActivity 5.2
- RORC (RAR related orphan receptor C): biochemical pActivity 4.92
- MAPT (microtubule associated protein tau): biochemical pActivity 4.9
- HPGD (15-hydroxyprostaglandin dehydrogenase): biochemical pActivity 4.55
- KDM4E (lysine demethylase 4E): biochemical pActivity 4.55
- RAB9A (RAB9A, member RAS oncogene family): biochemical pActivity 5.8
- ALDH1A1 (aldehyde dehydrogenase 1 family member A1): biochemical pActivity 4.45
- NPC1 (NPC intracellular cholesterol transporter 1): biochemical pActivity 6.25
